Organism: Caenorhabditis elegans
Source: WormBase phenotype annotations

Genes whose perturbation gives this phenotype (68):
- acy-3 (adenylate cyclase): (RNAi) WBPaper00048623
- aex-5 (Endoprotease aex-5): (RNAi) WBPaper00056338
- akt-1 (Serine/threonine-protein kinase akt-1): (allele) WBPaper00036472; (RNAi) WBPaper00031480
- apl-1 (Amyloid-beta-like protein): (RNAi) WBPaper00036739
- atf-2 (Transcription factor atf-2): (allele) WBPaper00038332
- atl-1 (Serine/threonine-protein kinase ATR;non-specific serine/threonine protein kinase): (allele) WBPaper00042063
- bpnt-1 (3'(2'),5'-bisphosphate nucleotidase 1): (allele) WBPaper00050111
- ceh-1 (Homeobox protein ceh-1): (allele) WBPaper00050371
- ceh-17 (Homeobox protein ceh-17): (allele) WBPaper00050371
- ceh-39 (Homeobox protein ceh-39): (allele) WBPaper00030931
- daf-12 (Nuclear hormone receptor HR3;Nuclear hormone receptor family member daf-12): (allele) WBPaper00035307; (RNAi) WBPaper00036739
- daf-16 (Forkhead box protein O): (allele) WBPaper00054590
- daf-2 (Insulin-like receptor subunit beta;Protein kinase domain-containing protein;receptor protein-tyrosine kinase): (allele) WBPaper00032232
- daf-3 (Smad protein daf-3): (allele) WBPaper00035610; (allele) WBPaper00054590
- daf-8 (Smad protein daf-8): (allele) WBPaper00035610
- dpy-21 (Lysine-specific demethylase 9): (allele) WB:WBVar00143205
- dpy-7 (Cuticle collagen dpy-7): (allele) WBPaper00057200
- dpy-9 (Nematode cuticle collagen N-terminal domain-containing protein): (allele) WBPaper00032031
- eak-7 (MTOR-associated protein MEAK7): (allele) WBPaper00036472
- eff-1 (Protein kinase domain-containing protein): (allele) WBPaper00031666
- egl-18 (Putative transcription factor egl-18): (RNAi) WBPaper00024903
- egl-9 (Hypoxia-inducible factor prolyl hydroxylase): (allele) WBPaper00035158; (allele) WBPaper00066133
- elo-5 (Long chain fatty acid elongase 5): (allele) WBPaper00032077
- ets-4 (Transcription factor ets-4): (allele) WBPaper00064473
- F47F6.11 (ncRNA): (allele) WBPaper00036739
- flr-1 (amiloride-sensitive sodium channel family protein): (RNAi) WBPaper00056338
- gcn-1 (TOG domain-containing protein): (allele) WBPaper00035654
- gld-1 (Female germline-specific tumor suppressor gld-1): (RNAi) WBPaper00049105
- hars-1 (Histidine--tRNA ligase): (RNAi) WBPaper00065341
- hbl-1 (C2H2-type domain-containing protein;Hunchback-like protein): (allele) WBPaper00036739
- hizr-1 (High zinc activated nuclear receptor protein): (allele) WBPaper00050830
- hmit-1.1 (Proton myo-inositol cotransporter hmit-1.1): (RNAi) WBPaper00065341
- hsb-1 (Heat shock factor-binding protein 1): (allele) WBPaper00036472
- let-7 (ncRNA): (allele) WBPaper00003929
- lin-29 (C2H2-type domain-containing protein;Zinc finger transcription factor lin-29): (allele) WBPaper00036739; (RNAi) WBPaper00036739
- lin-41 (Protein lin-41): (allele) WBPaper00036739
- lin-42 (PAS domain-containing protein;Period protein homolog lin-42): (allele) WBPaper00036739
- linc-37 (ncRNA): (RNAi) WBPaper00049772
- maph-1.1 (Microtubule-associated protein homolog maph-1.1): (RNAi) WBPaper00056338
- mir-64 (ncRNA): (allele) WBPaper00035654
- mir-65 (ncRNA): (allele) WBPaper00035654
- nhr-23 (Nuclear hormone receptor family member nhr-23): (RNAi) WBPaper00036739
- nhr-25 (Nuclear hormone receptor family member nhr-25): (allele) WBPaper00036739; (RNAi) WBPaper00036739
- nhr-49 (NR LBD domain-containing protein;Nuclear hormone receptor family member nhr-49): (allele) WBPaper00039781
- nhx-2 (Na(+)/H(+) exchanger protein 2): (RNAi) WBPaper00056338
- osm-11 (Notch ligand osm-11): (allele) WBPaper00032031
- pbo-1 (EF-hand domain-containing protein): (RNAi) WBPaper00056338
- pek-1 (Eukaryotic translation initiation factor 2-alpha kinase pek-1): (allele) WBPaper00005044
- pgph-3 (Phosphoglycolate phosphatase): (RNAi) WBPaper00065341
- pmk-1 (Mitogen-activated protein kinase pmk-1): (allele) WBPaper00052856
- prdx-2 (Peroxiredoxin prdx-2): (allele) WBPaper00032399
- R13H8.3 (ncRNA): (allele) WBPaper00054590
- R13H8.5 (ncRNA): (allele) WBPaper00054590
- R13H8.6: (allele) WBPaper00054590
- rars-1 (putative arginine--tRNA ligase, cytoplasmic): (RNAi) WBPaper00065341
- rpn-10 (26S proteasome non-ATPase regulatory subunit 4): (allele) WBPaper00049177; (RNAi) WBPaper00028730
- sex-1 (Steroid hormone receptor family member cnr14): (allele) WBPaper00030931
- sex-2: (allele) WBPaper00030931
- skn-1 (BZIP domain-containing protein;Protein skinhead-1): (allele) WBPaper00053771
- T14B4.19 (Tantalus domain-containing protein): (allele) WBPaper00045575
- tlf-1 (TATA box-binding protein-like 1): (RNAi) WBPaper00004352
- ucp-4 (UnCoupling Protein (mitochondrial substrate carrier)): (RNAi) WBPaper00040353
- ufd-2 (Ubiquitin conjugation factor E4 ufd-2): (RNAi) WBPaper00028730
- vhl-1 (von Hippel-Lindau tumor suppressor homolog): (allele) WBPaper00066133
- xrn-2 (5'-3' exoribonuclease 2 homolog): (allele) WBPaper00050111; (RNAi) WBPaper00050111
- Y32F6B.8 (ncRNA): (allele) WBPaper00035158
- Y71H2AL.2 (CX domain-containing protein): (RNAi) WBPaper00056338
- zip-2 (Transcription factor zip-2): (RNAi) WBPaper00049772

Further genes annotated to more specific terms (1):
- mafr-1 (Repressor of RNA polymerase III transcription MAF1)

Phenotype: gene expression level high
Animals exhibit an increase in the intensity of expression of a gene product compared to that observed in control animals.
Identifier: WBPhenotype:0000135
Parent terms: is a gene expression level abnormal
Child terms with annotated genes: tRNA expression increased (1)
